absent hippocampal commissure
Mus musculus, Mouse Genome Informatics, Mammalian Phenotype annotations of single-gene genotypes

absence of the triangular subcallosal plate of commissural fibers resulting from the converging of the right and left fornix bundles which exchange numerous fibers and which curve back in the contralateral fornix to end in the hippocampus of the opposite side

Identifier: MP:0008223
Synonyms: absent commissure fornicis; absent commissure hippocampi; absent commissure of fornix; absent delta fornicis; absent hippocampus commissure
Parent terms: is a abnormal hippocampal commissure morphology

Genes whose perturbation gives this phenotype (12):
- Draxin (dorsal inhibitory axon guidance protein): Draxin<tm1Htnk>/Draxin<tm1Htnk> PMID:19150847; Draxin<tm1Htnk>/Draxin<+> PMID:19150847
- Ntn1 (netrin 1): Ntn1<Gt(ST629)Byg>/Ntn1<Gt(ST629)Byg> PMID:8978605
- Arx (aristaless related homeobox): Arx<tm1Kki>/Y PMID:12379852
- Lhx5 (LIM homeobox protein 5): Lhx5<tm1Lmgd>/Lhx5<tm1Lmgd> PMID:10325223
- Prdm8 (PR domain containing 8): Prdm8<tm1Mci>/Prdm8<tm1Mci> PMID:22284184
- Map1b (microtubule-associated protein 1B): Map1b<tm1Prop>/Map1b<tm1Prop> PMID:11121433
- Arhgap35 (Rho GTPase activating protein 35): Arhgap35<tm1Jset>/Arhgap35<tm1Jset> PMID:11044403
- Dcc (DCC netrin 1 receptor): Dcc<tm1Wbg>/Dcc<tm1Wbg> PMID:9126737; Dcc<kanga>/Dcc<kanga> PMID:12451134; Dcc<kanga>/Dcc<tm1Wbg> PMID:12451134
- Dclk1 (doublecortin-like kinase 1): Dclk1<tm1.1Jgg>/Dclk1<tm1.1Jgg> PMID:16387639
- Hesx1 (homeobox gene expressed in ES cells): Hesx1<tm1Icar>/Hesx1<tm1Icar> PMID:9620767
- Bhlhe22 (basic helix-loop-helix family, member e22): Bhlhe22<tm1Meg>/Bhlhe22<tm1Meg> PMID:22284184
- Gli3 (GLI-Kruppel family member GLI3): Gli3<Pdn>/Gli3<Pdn> PMID:2323034
